Organism: Homo sapiens
Source: miEAA, GO Annotations indirect mature

microRNAs (79):
hsa-let-7a-2-3p hsa-let-7b-5p hsa-let-7d-5p hsa-let-7g-3p hsa-miR-1205 hsa-miR-1226-3p hsa-miR-1266-3p hsa-miR-130a-3p hsa-miR-130b-3p hsa-miR-142-5p hsa-miR-16-5p hsa-miR-186-5p hsa-miR-1909-3p hsa-miR-197-3p hsa-miR-200a-3p hsa-miR-200b-3p hsa-miR-200c-3p hsa-miR-203a-3p hsa-miR-20a-5p hsa-miR-2278 hsa-miR-29b-2-5p hsa-miR-301a-3p hsa-miR-301b-3p hsa-miR-3074-5p hsa-miR-30c-5p
hsa-miR-3140-5p hsa-miR-3148 hsa-miR-3163 hsa-miR-340-5p hsa-miR-3617-5p hsa-miR-3666 hsa-miR-374a-5p hsa-miR-374b-5p hsa-miR-3940-5p hsa-miR-3976 hsa-miR-412-3p hsa-miR-429 hsa-miR-4295 hsa-miR-4325 hsa-miR-4450 hsa-miR-4496 hsa-miR-4507 hsa-miR-454-3p hsa-miR-4659a-3p hsa-miR-4659b-3p hsa-miR-4668-5p hsa-miR-4671-3p hsa-miR-4733-3p hsa-miR-4778-3p hsa-miR-483-3p
hsa-miR-495-3p hsa-miR-5087 hsa-miR-511-3p hsa-miR-548az-5p hsa-miR-548c-3p hsa-miR-548t-5p hsa-miR-5590-3p hsa-miR-5680 hsa-miR-5683 hsa-miR-5688 hsa-miR-576-3p hsa-miR-578 hsa-miR-6132 hsa-miR-633 hsa-miR-641 hsa-miR-646 hsa-miR-6722-3p hsa-miR-6740-5p hsa-miR-6753-5p hsa-miR-6754-3p hsa-miR-6823-5p hsa-miR-6828-5p hsa-miR-6836-5p hsa-miR-6839-3p hsa-miR-6875-3p
hsa-miR-7152-5p hsa-miR-744-3p hsa-miR-8065 hsa-miR-877-3p

microRNA set: hindbrain morphogenesis (GO:0021575)
